# phosphatidylinositol-3-phosphate phosphatase activity

Organism: Drosophila melanogaster
Source: Gene Ontology annotations
Aspect: molecular function
Evidence codes: IBA biological aspect of ancestor; IDA direct assay; IEA electronic annotation; IMP mutant phenotype; ISS sequence or structural similarity

Catalysis of the reaction: 1-phosphatidyl-1D-myo-inositol 3-phosphate + H2O = 1-phosphatidyl-1D-myo-inositol + phosphate.

Genes annotated directly (7):
- CG3632 (uncharacterized protein): enables, IBA; IEA
- CG6051 (uncharacterized protein): enables, IEA
- EDTP (Egg-derived tyrosine phosphatase): enables, IEA; IBA
- mtm (myotubularin): enables, IDA PMID:20696708; IDA PMID:22648168; IMP PMID:36285521; IBA
- Mtmr6 (Myotubularin related protein 6): enables, ISS; IBA
- Sac1 (Sac1 phosphatase): enables, IEA; ISS
- Synj (Synaptojanin): enables, ISS

Identifier: GO:0004438
Synonyms: phosphatidylinositol-3-phosphatase activity
Parent terms: is a phosphatidylinositol monophosphate phosphatase activity
